Organism: Homo sapiens
Source: miEAA, miRPathDB Reactome mature

microRNAs (29):
hsa-miR-101-3p, hsa-miR-124-3p, hsa-miR-125a-5p, hsa-miR-126-3p, hsa-miR-143-3p, hsa-miR-148a-5p, hsa-miR-155-5p, hsa-miR-184, hsa-miR-1915-5p, hsa-miR-194-5p, hsa-miR-196b-5p, hsa-miR-200c-3p, hsa-miR-224-5p, hsa-miR-302b-3p, hsa-miR-331-3p, hsa-miR-34c-5p, hsa-miR-361-5p, hsa-miR-374a-3p, hsa-miR-382-3p, hsa-miR-425-3p, hsa-miR-4639-5p, hsa-miR-4753-5p, hsa-miR-493-3p, hsa-miR-582-5p, hsa-miR-625-3p,
hsa-miR-651-3p, hsa-miR-654-3p, hsa-miR-744-5p, hsa-miR-885-5p

microRNA set: VEGFR2 mediated vascular permeability
